cysteine-type endopeptidase activity (GO:0004197)
Rattus norvegicus, miEAA, GO Annotations indirect mature

microRNAs (1):
rno-miR-133a-3p
